Organism: Sus scrofa
Source: Gene Ontology annotations
Aspect: molecular function
Evidence codes: IBA biological aspect of ancestor; IEA electronic annotation

Genes annotated directly (1):
- SRF: enables, IBA; IEA

GO term: serum response element binding
Binding to a serum response element (SRE), a short sequence with dyad symmetry found in the promoters of some of the cellular immediate-early genes, regulated by serum.
Identifier: GO:0010736
Parent terms: is a RNA polymerase II cis-regulatory region sequence-specific DNA binding
